Diltiazem
Homo sapiens, Enrichr library IDG Drug Targets 2022

Set type: protein targets of a drug or compound
Resource: https://drugcentral.org/

Genes (17):
- ABCB1 (ATP binding cassette subfamily B member 1)
- CACNA1C (calcium voltage-gated channel subunit alpha1 C)
- CACNA1D (calcium voltage-gated channel subunit alpha1 D)
- CACNA1F (calcium voltage-gated channel subunit alpha1 F)
- CACNA1H (calcium voltage-gated channel subunit alpha1 H)
- CACNA1S (calcium voltage-gated channel subunit alpha1 S)
- CACNG1 (calcium voltage-gated channel auxiliary subunit gamma 1)
- CYP3A4 (cytochrome P450 family 3 subfamily A member 4)
- HTR2A (5-hydroxytryptamine receptor 2A)
- HTR3A (5-hydroxytryptamine receptor 3A)
- KCNA7 (potassium voltage-gated channel subfamily A member 7)
- KCNC1 (potassium voltage-gated channel subfamily C member 1)
- KCNH2 (potassium voltage-gated channel subfamily H member 2)
- SCN1A (sodium voltage-gated channel alpha subunit 1)
- SCN2A (sodium voltage-gated channel alpha subunit 2)
- SCN3A (sodium voltage-gated channel alpha subunit 3)
- SLC22A1 (solute carrier family 22 member 1)
